MAP3K11 (mitogen-activated protein kinase kinase kinase 11)
Homo sapiens, KEA3, PTMsigDB library

Content: substrates from PTMsigDB

Substrates (5):
MAP2K3, MAP2K4, MAP3K11, PIN1, PRKAA1
